# nephrotic syndrome, type 11

Organism: Homo sapiens
Source: GenCC gene-disease validity submissions

Genes (1):
- NUP107 (nucleoporin 107): moderate (autosomal recessive, Ambry Genetics); strong (autosomal recessive, Labcorp Genetics (formerly Invitae)) PMID:250606 PMID:251334

Identifier: MONDO:0014752
